GO term: neuronal dense core vesicle
Species: Danio rerio
Database: Gene Ontology annotations
Description: A dense core vesicle (granule) that is part of a neuron. These vesicles typically contain neuropeptides. They can be found in all parts of neurons, including the soma, dendrites, axonal swellings (varicosities) and synaptic terminals.
Identifier: GO:0098992
Parent terms: is a dense core granule
Child terms with annotated genes: neuronal dense core vesicle lumen (1)
Aspect: cellular component
Evidence codes: IEA electronic annotation

Genes annotated directly (1):
- npy (neuropeptide Y): located in, IEA

Further genes annotated to more specific terms (1):
penka
